# nucleoside diphosphate kinase activity

Organism: Drosophila melanogaster
Source: Gene Ontology annotations
Aspect: molecular function
Evidence codes: IBA biological aspect of ancestor; IDA direct assay; IEA electronic annotation; IMP mutant phenotype; ISS sequence or structural similarity

Catalysis of the reaction: ATP + nucleoside diphosphate = ADP + nucleoside triphosphate.

Genes annotated directly (3):
- awd (abnormal wing discs): enables, IDA PMID:1320004; IDA PMID:2175255; IMP PMID:2175255; IDA PMID:8579610; 3 more
- nmdyn-D6 (nmdyn-D6): enables, IEA; ISS
- nmdyn-D7 (nmdyn-D7): enables, IEA; ISS

Identifier: GO:0004550
Synonyms: nucleoside-diphosphate kinase activity
Parent terms: is a phosphotransferase activity, phosphate group as acceptor; is a nucleobase-containing compound kinase activity
